Organism: Homo sapiens
Source: Harmonizome dataset GeneRIF Biological Term Annotations
Set type: biological term
Association: gene-biological term associations from literature-supported statements describing functions of genes
Measurement: association by literature curation

Genes (10):
CCND2 PTGDR TNF FOXO1 CCND3 CYP2A6 CDK4 CDKN1B PTGDR2 CCND1

Gene list: dtype
